GO term: hypoxia-inducible factor-1alpha signaling pathway
Species: Bos taurus
Database: Gene Ontology annotations
Description: The series of molecular signals mediated by hypoxia-inducible factor (HIF1) in response to lowered oxygen levels (hypoxia). Under hypoxic conditions, the oxygen-sensitive alpha-subunit of hypoxia-inducible factor (HIF)-1 dimerizes with a HIF1-beta subunit (also called ARNT or aryl-hydrocarbon-receptor nuclear translocator), translocates to the nucleus and activates transcription of genes whose products participate in responding to hypoxia.
Identifier: GO:0097411
Synonyms: HIF1alpha pathway; hypoxia-inducible factor signaling; hypoxia-inducible factor-1alpha signalling pathway
Parent terms: is a intracellular signal transduction; part of cellular response to hypoxia
Aspect: biological process
Evidence codes: IEA electronic annotation

Genes annotated directly (1):
- PDK1 (pyruvate dehydrogenase kinase 1): involved in, IEA
